Organism: Rattus norvegicus
Source: PANTHER Pathway, Enrichment Map gene sets
Note: members projected from human orthologs

Genes (3):
Phgdh, Psat1, Psph

Pathway: Serine glycine biosynthesis
Identifier: P02776
